Organism: Drosophila melanogaster
Source: Gene Ontology annotations
Aspect: cellular component
Evidence codes: HDA high-throughput direct assay; IBA biological aspect of ancestor; IDA direct assay

Genes annotated directly (16):
- zip (zipper): colocalizes with, HDA PMID:25294944
- CG4036 (uncharacterized protein): is active in, IBA
- pav (pavarotti): located in, IDA PMID:9813088
- Spn (Spinophilin): colocalizes with, HDA PMID:25294944
- chb (chromosome bows): located in, IDA PMID:23520495
- scra (scraps): located in, IDA PMID:10485851; IDA PMID:20237160
- msn (misshapen): colocalizes with, HDA PMID:25294944
- Fim (Fimbrin): colocalizes with, HDA PMID:25294944
- pnut (peanut): located in, IDA PMID:10485851
- shrb (shrub): located in, IDA PMID:25635693
- Arpc2 (Actin-related protein 2/3 complex, subunit 2): colocalizes with, HDA PMID:25294944
- Septin1 (Septin 1): colocalizes with, HDA PMID:25294944
- ALiX (ALG-2 interacting protein X): located in, IDA PMID:25635693
- step (steppke): colocalizes with, IDA PMID:28736167
- Abl (Abl tyrosine kinase): colocalizes with, HDA PMID:25294944
- cher (cheerio): colocalizes with, HDA PMID:25294944

Further genes annotated to more specific terms (6):
- sti (sticky)
- RhoGEF2 (Rho guanine nucleotide exchange factor 2)
- sqh (spaghetti squash)
- Graf (GTPase regulator associated with FAK)
- RhoGEF4 (Rho guanine nucleotide exchange factor 4)
- CG30183 (uncharacterized protein)

GO term: contractile ring
A cytoskeletal structure composed of filamentous protein that forms beneath the membrane of many cells or organelles, in the plane of cell or organelle division. Ring contraction is associated with centripetal growth of the membrane that divides the cytoplasm of the two daughter cells or organelles.
Identifier: GO:0070938
Parent terms: is a cellular anatomical structure
Child terms with annotated genes: actomyosin contractile ring (8)
